Organism: Rattus norvegicus
Source: SMPDB, Enrichment Map gene sets
Note: members projected from human orthologs

Genes (10):
Acaa2 Acadl Acsl1 Cpt1a Cpt2 Echs1 Hadh Hadha Hadhb Slc25a20

Pathway: Mitochondrial Beta-Oxidation of Long Chain Saturated Fatty Acids
Identifier: SMP0000482
